GO term: meiotic joint molecule formation
Species: Candida albicans SC5314
Database: Gene Ontology annotations
Description: The conversion of the paired broken DNA and homologous duplex DNA into a four-stranded branched intermediate, known as a joint molecule, formed during meiotic recombination. These joint molecules contain Holliday junctions on either side of heteroduplex DNA.
Identifier: GO:0000709
Parent terms: is a meiotic cell cycle process; part of reciprocal meiotic recombination
Aspect: biological process
Evidence codes: IBA biological aspect of ancestor; IGI genetic interaction

Genes annotated directly (2):
- CAALFM_C406150CA (uncharacterized protein): involved in, IBA
- DLH1 (recombinase): acts upstream of or within, IGI with SGD:S000000981 PMID:8725225
